Organism: Homo sapiens
Source: Gene Ontology annotations
Aspect: molecular function
Evidence codes: EXP inferred from experiment; IBA biological aspect of ancestor; IDA direct assay; IEA electronic annotation; IMP mutant phenotype; TAS traceable author statement

Genes annotated directly (1):
- PC: enables, EXP PMID:12437512; TAS PMID:7918683; IMP (occurs in mitochondrion) PMID:9585002; IEA; 1 more

Complexes and other annotated entities (1):
- Hydride transfer complex: enables, IDA PMID:34547241

GO term: pyruvate carboxylase activity
Catalysis of the reaction: ATP + bicarbonate + pyruvate = ADP + 2 H+ + oxaloacetate + phosphate.
Identifier: GO:0004736
Parent terms: is a ligase activity, forming carbon-carbon bonds
